# AHCYL2

Organism: Homo sapiens
Source: Enrichr library BioPlex 2017
Set type: proteins that physically interact with the named protein or belong to its complex
Resource: http://bioplex.hms.harvard.edu/

Genes (53):
- PLCD3 (phospholipase C delta 3)
- PIP4K2A (phosphatidylinositol-5-phosphate 4-kinase type 2 alpha)
- SOST (sclerostin)
- HOXB6 (homeobox B6)
- FOXD4 (forkhead box D4)
- FBXW11 (F-box and WD repeat domain containing 11)
- RASL10B (RAS like family 10 member B)
- ZNF444 (zinc finger protein 444)
- FAM13C (family with sequence similarity 13 member C)
- HOXB9 (homeobox B9)
- PDCD2L (programmed cell death 2 like)
- ZNF263 (zinc finger protein 263)
- ARRB2 (arrestin beta 2)
- ODAPH (odontogenesis associated phosphoprotein)
- RBM23 (RNA binding motif protein 23)
- ZNF414 (zinc finger protein 414)
- AHCYL1 (adenosylhomocysteinase like 1)
- PITX2 (paired like homeodomain 2)
- DUSP11 (dual specificity phosphatase 11)
- HEXIM2 (HEXIM P-TEFb complex subunit 2)
- VSX2 (visual system homeobox 2)
- MSL1 (MSL complex subunit 1)
- NUAK2 (NUAK family kinase 2)
- DHX8 (DEAH-box helicase 8)
- JUN (Jun proto-oncogene, AP-1 transcription factor subunit)
- FOXK2 (forkhead box K2)
- EEF1D (eukaryotic translation elongation factor 1 delta)
- ZC3H3 (zinc finger CCCH-type containing 3)
- BANP (BTG3 associated nuclear protein)
- PIP5K1A (phosphatidylinositol-4-phosphate 5-kinase type 1 alpha)
- FOXK1 (forkhead box K1)
- SNX20 (sorting nexin 20)
- ZNHIT6 (zinc finger HIT-type containing 6)
- ABCF2 (ATP binding cassette subfamily F member 2)
- NFKBIL1 (NFKB inhibitor like 1)
- KIF18B (kinesin family member 18B)
- TGIF2LY (TGFB induced factor homeobox 2 like Y-linked)
- ARSI (arylsulfatase family member I)
- ZIC2 (Zic family zinc finger 2)
- PIP4K2B (phosphatidylinositol-5-phosphate 4-kinase type 2 beta)
- CAMKV (CaM kinase like vesicle associated)
- SYT6 (synaptotagmin 6)
- CAB39 (calcium binding protein 39)
- CLK3 (CDC like kinase 3)
- GRN (granulin precursor)
- HOXC9 (homeobox C9)
- UNKL (unk like zinc finger)
- WDR33 (WD repeat domain 33)
- DOK4 (docking protein 4)
- CEP72 (centrosomal protein 72)
- JOSD2 (Josephin domain containing 2)
- TAFA3 (TAFA chemokine like family member 3)
- PIP4K2C (phosphatidylinositol-5-phosphate 4-kinase type 2 gamma)
